ZNF764 (zinc finger protein 764)
Homo sapiens, ChEA3 tissue library, liver

Content: genes co-expressed with the factor in samples of this tissue

Co-expressed genes (300):
RPAP1, ABCC10, MIER2, ZNF48, PPIB, SPHK2, TUFM, CASKIN1, ZNF335, C19orf47, COPE, PLCXD1, NECTIN2, EFNA4, SGSM3, NAALADL1, KCTD5, ATP6V0C, TMEM94, FOXP4, RPS14P7, TTLL4, B4GALT7, JMJD4, INTS9,
DUX4L7, PUSL1, MED24, TRIM50, TRIM11, RRP36, THOC6, AUP1, CPSF4, PIAS4, FGFR4, ZNF526, SDF2L1, RHBDL1, RABEP2, AC139712.2, RNF25, STK11IP, TRMT2A, DDOST, ARID3A, PGP, NPTX2, PAGR1, VIL1,
ATP6AP1, LCE1E, SLC29A2, CLN3, ARHGEF16, ENTPD6, COP1, NR2F6, ARFIP2, MTA3, SLC25A3, DHRS11, RP1-43O17.1, CCDC22, GGA3, NECAB3, TOP3B, TOP6BL, PKDCC, SREBF2, MLST8, ZNF213, CC2D1A, TBL3, NRBP1,
THOC5, BCAM, PGLS, GMPPA, P2RX4, DGAT1, AKAP8, NCLN, BCL9, LCE1F, PLEKHJ1, NFRKB, RNF220, GMEB2, DVL2, DAGLA, BBC3, RRBP1, INAVA, PDE6B, PRAMEF12, ALG12, VCP, PI4KAP2, PAK4,
ACAP3, UBE2J2, DPH7, PIGZ, GAL3ST1, DEAF1, LEMD2, ARPC4-TTLL3, STK25, TMED9, CEL, TMEM8B, RUSC1, SPSB2, HGS, TYRO3, CAPN10, NAGPA, SAMD10, VAT1, NEU1, GNB2, CNOT3, C19orf25, ZNF223,
BICRA, BAX, AP3D1, ZSCAN2, SMARCB1, TIMM44, BIN1, TARBP2, TRIM24, TRAPPC12, MVD, CLCN2, RANBP3, LETM1, PRKCSH, PRKRIP1, TM9SF4, EMC8, ADAT3, CCDC183, DGKQ, ZNF687, SCYL1, AKT1S1, GPS1,
DOLK, SLC26A11, ATP6V0D1, CLGN, PIK3R2, GPC3, FRMD1, ZNF90, PLEKHG6, WDR25, GBA2, HM13, TCF7L1, ESS2, FBXL12, GNB1L, SAC3D1, RHBDD3, UBTFL7, DUX4L20, DUX4L22, DUX4L23, DUX4L24, SHISA5, IPO13,
POLR2LP1, APBB1, MUTYH, GPR108, BAK1, SCAP, CPSF1, NOC4L, DUSP9, TRIM71, SMARCA4, PGAP6, E4F1, MSTO1, ZNF74, SUGP1, KRABD3, SUPT5H, CAMSAP3, HIC2, BCL2L12, PIDD1, RTL8A, DQX1, PTCD1,
RTKN, COASY, ATP5MF-PTCD1, SSR2, AJM1, PCYT2, UBE2M, CRB3, SLC35A2, SSTR5, NAT9, CHURC1-FNTB, SPATC1L, PTOV1, DDRGK1, ADM2, IGF2BP1, PTPN23, ZNF646, TIMM10B, CCDC120, AC002985.3, TOE1, EDA, KDELR1,
BRICD5, CCDC142, PRR5, XRCC1, PRDX5, DCTN2, MANBAL, PPP2R1A, CRELD2, RP11-762I7.5, LPAR2, SLC38A12, USP21, KMT5C, CORO2A, ERGIC3, STOML2, AMDHD2, ZNF574, HDDC2, PHETA1, ZNF580, MICAL2, MVB12B, IHH,
ATG4B, LYG1, UNC119, SKP2, TBC1D10B, LARP4B, OR12D3, VAC14, NUBP2, PAFAH1B3, B4GALT3, RP5-1187M17.10, RP11-136F16.2, ZNF446, MBD1, SGTA, CTNND2, TRIM3, SLC25A1, PMF1-BGLAP, PDRG1, EPN1, NLRP2, AKAP8L, ATXN2L,
MTMR14, ZNF692, CTB-50L17.10, ZFPL1, NSUN5, ALPK3, TMEM278, SCAMP4, TMEM201, GORASP2, ABCA7, COG2, GTPBP3, MGRN1, ZBTB17, SCAMP3, INTS11, CCDC124, VANGL2, MARCKSL1, COPS7B, TRAF7, ESRP1, FAM220CP, RPUSD1
